complement component 6 deficiency
Xenopus tropicalis, Alliance of Genome Resources disease annotations

A complement deficiency that is characterized by recurrent bacterial infections, has material basis in mutation in the C6 gene.

Identifier: DOID:0060299
Synonyms: C6D; C6 Deficiency; C6-RELATED DISORDERS
Parent terms: is a complement deficiency
Evidence codes: IEA electronic annotation

Associated genes (2):
- c6 (complement C6, gene 1): implicated via orthology, IEA based on C6 (Hsa)
- c6.2 (complement C6, gene 2): implicated via orthology, IEA based on C6 (Hsa)
